Aminotransferase (AT)
Therapeutic Target Database, clinical trial target



Drugs by highest clinical status
Phase 2: F-351 (inhibitor)
